neuropeptide hormone activity (GO:0005184)
Homo sapiens, miEAA, GO Annotations indirect mature

microRNAs (59):
hsa-miR-345-5p, hsa-miR-4504, hsa-miR-29a-3p, hsa-miR-221-5p, hsa-miR-6867-5p, hsa-miR-142-3p, hsa-miR-3929, hsa-miR-4803, hsa-miR-6074, hsa-miR-5011-5p, hsa-miR-2276-5p, hsa-miR-98-5p, hsa-miR-607, hsa-miR-6083, hsa-miR-889-5p, hsa-miR-5010-3p, hsa-miR-7151-5p, hsa-miR-26b-5p, hsa-miR-4695-3p, hsa-miR-4778-3p, hsa-miR-3194-3p, hsa-miR-924, hsa-miR-885-5p, hsa-miR-574-5p, hsa-miR-6805-3p,
hsa-miR-4671-5p, hsa-miR-5691, hsa-miR-4522, hsa-miR-29c-3p, hsa-miR-2113, hsa-miR-190a-3p, hsa-miR-452-3p, hsa-miR-335-5p, hsa-miR-6871-3p, hsa-miR-4797-5p, hsa-miR-1323, hsa-miR-1305, hsa-miR-4478, hsa-miR-4699-5p, hsa-miR-1284, hsa-miR-1976, hsa-miR-8066, hsa-miR-5682, hsa-miR-29b-3p, hsa-miR-106a-3p, hsa-miR-431-5p, hsa-miR-335-3p, hsa-miR-20a-3p, hsa-miR-542-3p, hsa-miR-885-3p,
hsa-miR-6813-3p, hsa-miR-548o-3p, hsa-miR-5007-5p, hsa-miR-450b-5p, hsa-miR-8073, hsa-miR-6868-5p, hsa-miR-147a, hsa-miR-1277-5p, hsa-miR-6818-5p
